ZNF225 (zinc finger protein 225)
Homo sapiens, ChEA3 tissue library, endocrine glands

Content: genes co-expressed with the factor in samples of this tissue

Co-expressed genes (300):
KB-1980E6.2, HUNK, MDS2, MRPS17P1, RPL7P47, FOXI3, OLA1P3, CHST9, HRG, COA8, NANOG, NUP42, RP11-339B9.1, CCL16, C5AR2, GNRHR2, RPL3P6, CRLF2, TYRO3, TYW5, USHBP1, PRND, KCNA7, SERPINA10, NQO2,
PHLDB3, MAGEB10, ZNF382, TATDN3, GAPDHP72, RPL3P2, MIR9-1HG, RP11-571F15.3, GDF9, CAMTA1, RPS26P3, PIGP, AFG2A, TMEM236, ZNF101, KCNB1, SLC7A14, BOLA3, RUNDC1, RAD51D, DMC1, RP11-553N16.1, CNDP1, LRTOMT, ZNF726,
ITK, LRRD1, AP4S1, PDE6A, RP5-1000K24.2, C6orf141, ZFR2, RP11-644F5.10, FMC1, AC004453.8, RSKR, RPL5P22, PSMG4, DYNC2LI1, ZNF527, TNFRSF9, TRAF3IP2, CEP126, CDHR4, EGFL8, TMEM70, NFKBID, ZDHHC15, FUT2, FAM227A,
HERC2P8, ATCAY, HERC2P5, CNKSR3, RTBDN, ZNF100, SNX31, RPAIN, IMMP1L, ZNF708, RP11-544A12.5, CSMD3, INHBE, FTH1P3, RPL23AP74, HAT1, ZNF585A, ADAM29, FTH1P12, TMEM239, PNMA2, ZFP42, RP11-25I15.1, FRMPD1, RP11-515E23.1,
TIMM13, THOC5, GUSBP3, MIF, PEAK3, CTD-2245F17.3, GAPDHP70, RPL21P8, PTGES3L, RPGRIP1L, AB019441.29, NPM1P34, RP11-531F16.3, ASB11, PHAX, TSPAN10, RPL12P38, PIF1, MROH7-TTC4, RP11-214O14.1, LSM11, HOGA1, SNRPD1, FTH1P8, PRSS27,
CCDC198, USE1, RP11-7D5.2, MED17, AC110926.4, DNAJC16, INO80C, GALNT6, DMBX1, AC092933.4, RP11-330L19.2, HES2, CTC-454I21.3, UPB1, ABC7-42404400C24.1, HAP1, NCF1, RP5-961K14.2, DOCK8-AS1, ZNF99, DNAAF10, RPS4XP17, RPL7AP8, ZNF568, CTC-451P13.1,
GAPDHP58, FAM133B, SEC14L5, CATSPERG, UBE2V2, RP11-294O2.1, ZNF564, COLEC12, ALG14, RPL7AP30, FAM186A, LTO1, TMC7, ADGRF2P, ZNF619, MTCO1P25, KCNV1, RP4-701O16.5, HAUS3, CMSS1, CCDC159, P2RX4, IFT81, AUNIP, UQCRQ,
TMEM78, GPR157, PLCXD1, NUDCD2, MLKL, NACA4P, NRN1L, PTK6, SPACA9, HSP90AB2P, KRT42P, ZNF557, NICOL1, LCTL, PRAM1, RPS3AP5, RP13-93L13.2, RP11-586D19.1, AC004158.1, RPS26, POU2AF1, ACP7, LRMDA, RP11-74M13.4, MRPS15,
ETFBKMT, IGFL4, KRTAP9-6, RP11-288G3.3, HSPE1P10, RPS26P11, PSMD9, GATD1, PDCD5, SCAI, TLCD2, ELOC, MT3, FLJ42102, ECSIT, DTWD2, ELP6, MAS1, LIN7B, GSDMA, FTLP3, SCRG1, LRRC49, POLR3K, CNR2,
BAIAP2L1, SPP2, OR51E2, LHFPL5, RNASEK-C17orf49, ZBTB25, ZFP82, AP000281.1, SLC16A4, ZNF714, MYLK3, C1orf174, THUMPD2, PABIR3, AP000936.1, CARD8, MOBP, DENND2A, RPL18AP15, CHAF1B, FSAF1, RP11-777J24.1, AC063976.7, ZGRF1, RPL23P11,
AL354828.2, TBXA2R, TMEM44, CMB9-22P13.1, CD3G, CMC2, RP11-220D10.1, RP11-343B5.1, SMIM11, DNAAF1, NDC80, AC018738.2, PDP2, KLHL33, ZNF669, AMDHD1, ZNF554, TSLIG3C, KCNJ14, RP11-34P1.1, OR7D2, DNAJC18, CHRNA5, CFAP263, TMEM130,
CTB-167G5.6, ZNF850, CYP2R1, RAB42, RDH5, REEP6, CABYR, GTPBP10, ARHGAP42P4, ZNF716, ALOX15, VPS33A, REXO1L1P, CEACAM8, FAM86B3P, SEM1, CRTAM, ZNF670-ZNF695, RP1-296G17.3, RPS18P12, AP000662.9, GIPC2, NDNF, TFR2, APOBEC3D
